# PMC7300082-41598 2020 66556 MOESM11 ESM.xlsx-Supplementary Table 10-TRIB1 TRIB1

Organism: Homo sapiens
Source: Enrichr library Rummagene kinases
Set type: gene sets mined from supplementary tables of open-access papers
Resource: https://rummagene.com/

Genes (51):
AMPD3 RETSAT ARL4A ITPK1 IL2RB JAK2 KLF1 CDKN2A SULT1A1 CACNG1 SULT1A2 INCENP CDC14B HDGF HSPA9 GYPA ESPL1 SULT1A3 CLDN6 CALML5 CHRNA3 MST1 GYPE PDHB SLC6A6
CD36 ALDH2 CASP4 HSPA4L IRF2 PRSS58 IL12RB1 CANT1 CDC14C ADAM10 ARL8A VCAN GYPB RIT1 CYFIP1 CASP5 MGP SNAP25 MST1L OR6B1 ACP1 SULT1A4 SLC25A19 PTEN IGFBP5
FCMR

Study: PMC7300082
